# MicroRNA MIR34/449 family

Organism: Homo sapiens
Source: HGNC gene groups

References: PMID:30412711.

Members (6):
MIR449C, MIR34A, MIR449B, MIR34C, MIR34B, MIR449A

Identifier: HGNC group 1702
Parent terms: subgroup of MicroRNAs (MIR)
